microRNA set: 25215888
Species: Homo sapiens
Database: miEAA, miRBase Pubmed precursor

microRNAs (4):
hsa-mir-1843, hsa-mir-548bc, hsa-mir-9985, hsa-mir-9986
